# glandular epithelial cell development (GO:0002068)

Organism: Rattus norvegicus
Source: miEAA, GO Annotations indirect mature

microRNAs (1):
- rno-miR-122-5p
